GO term: nitric-oxide synthase inhibitor activity
Species: Bos taurus
Database: Gene Ontology annotations
Description: Binds to and stops, prevents or reduces the activity of nitric oxide synthase.
Identifier: GO:0036487
Synonyms: nitric oxide synthase inhibitor activity; NOS inhibitor activity
Parent terms: is a enzyme inhibitor activity; is a nitric-oxide synthase regulator activity
Aspect: molecular function
Evidence codes: IEA electronic annotation; ISS sequence or structural similarity

Genes annotated directly (2):
- ATP2B4 (ATPase plasma membrane Ca2+ transporting 4): enables, IEA
- DDAH1 (dimethylarginine dimethylaminohydrolase 1): enables, IEA; ISS
